# Influenza

Organism: Homo sapiens
Source: miEAA, HMDD precursor

microRNAs (23):
- hsa-mir-192
- hsa-mir-33a
- hsa-mir-376c
- hsa-mir-650
- hsa-let-7b
- hsa-mir-15b
- hsa-mir-590
- hsa-mir-155
- hsa-mir-146a
- hsa-mir-29c
- hsa-mir-150
- hsa-mir-302c
- hsa-let-7c
- hsa-mir-29a
- hsa-mir-20a
- hsa-mir-34a
- hsa-mir-31
- hsa-mir-1260a
- hsa-mir-449b
- hsa-mir-126
- hsa-mir-144
- hsa-mir-17
- hsa-mir-148a
